Breathing dysregulation
Homo sapiens, Human Phenotype Ontology gene annotations

Identifier: HP:0005957
Parent terms: is a Abnormal respiratory system physiology
Child terms with annotated genes: Neonatal breathing dysregulation (5); Decreased sensitivity to hypoxemia (1)

Genes with this phenotype in their diseases (14):
- ACTC1 (actin alpha cardiac muscle 1): Atrial septal defect, ostium secundum type (ORPHA:99103, occasional)
- ASCL1 (achaete-scute family bHLH transcription factor 1): Haddad syndrome (ORPHA:99803, very frequent)
- CITED2 (Cbp/p300 interacting transactivator with ED-rich tail 2): Atrial septal defect, ostium secundum type (ORPHA:99103, occasional)
- GATA4 (GATA binding protein 4): Atrial septal defect, ostium secundum type (ORPHA:99103, occasional)
- GATA6 (GATA binding protein 6): Atrial septal defect, ostium secundum type (ORPHA:99103, occasional)
- KYNU (kynureninase): Hydroxykynureninuria (ORPHA:79155, frequent)
- MYH6 (myosin heavy chain 6): Atrial septal defect, ostium secundum type (ORPHA:99103, occasional)
- NDUFS6 (NADH:ubiquinone oxidoreductase subunit S6): mitochondrial complex I deficiency, nuclear type 9 (OMIM:618232)
- NKX2-5 (NK2 homeobox 5): Atrial septal defect, ostium secundum type (ORPHA:99103, occasional)
- PHOX2B (paired like homeobox 2B): Haddad syndrome (ORPHA:99803, very frequent)
- RET (ret proto-oncogene): Haddad syndrome (ORPHA:99803, very frequent)
- TBX20 (T-box transcription factor 20): Atrial septal defect, ostium secundum type (ORPHA:99103, occasional)
- TLL1 (tolloid like 1): Atrial septal defect, ostium secundum type (ORPHA:99103, occasional)
- TMEM67 (transmembrane protein 67): Joubert syndrome 6 (OMIM:610688)

Further genes annotated to more specific terms (6):
AHI1, ELP1, INPP5E, CEP290, RPGRIP1L, TMEM216
